Organism: Homo sapiens
Source: miEAA, HMDD precursor

microRNAs (17):
- hsa-mir-199b
- hsa-mir-15b
- hsa-let-7b
- hsa-mir-150
- hsa-mir-149
- hsa-mir-524
- hsa-mir-205
- hsa-mir-4262
- hsa-mir-193a
- hsa-let-7a-5p
- hsa-mir-330
- hsa-mir-424
- hsa-mir-423
- hsa-mir-106b
- hsa-mir-21
- hsa-mir-137
- hsa-mir-182

microRNA set: Cutaneous Melanoma
